# BBSome binding

Organism: Xenopus tropicalis
Source: Gene Ontology annotations
Aspect: molecular function
Evidence codes: IBA biological aspect of ancestor

Binding to a BBSome complex.

Genes annotated directly (1):
- dzip1 (DAZ interacting zinc finger protein 1): enables, IBA

Identifier: GO:0062063
Parent terms: is a protein-containing complex binding
